agammaglobulinemia 5, autosomal dominant
Homo sapiens, GenCC gene-disease validity submissions

Identifier: MONDO:0013290

Genes (1):
- LRRC8A (leucine rich repeat containing 8 VRAC subunit A): limited (unknown, Labcorp Genetics (formerly Invitae)) PMID:14660746 PMID:25257378
